POU2F3 (POU class 2 homeobox 3)
Homo sapiens, ChEA3, ARCHS4 co-expression library

Content: the 300 genes whose expression follows the factor's most closely across public RNA-seq samples

Co-expressed genes (300):
PCDHB1, TRIM72, CDKL1, MTHFD2P1, PGBD4, ZNF66, RPS3AP46, HMGN1P14, LRRC37A, ZSWIM1, BCDIN3D, MYO3B, SCUBE1, PDE11A, KLLN, RPS2P45, AFMID, GPR85, DCUN1D3, ALG14, ZNF414, PDGFA, PCNX2, UBTFL11, TLCD2,
PPIL6, GDPGP1, TCF23, NIFKP4, SUZ12P1, CNR2, TFAP4, EMX2, SULT1A1, HNRNPA1P54, PTGIR, NPFFR1, MARVELD2, ZBTB8B, MARVELD3, RPGRIP1, ANKS4B, ZNF320, MOGAT3, SFI1, DAW1, ZNF688, RHD, GPR35, CACNA1A,
ZNF70, UBTFL9, SHOX, CA5A, FAM221A, ZNF578, ERCC4, TTC39C, BROX, GPLD1, PKD1L2, RSRC1, ZNF333, ZNF969P, PDZD7, PPIAL4G, ZNF891, HCAR1, MS4A10, NUGGC, ZBTB8A, FBXO48, AP4S1, GSDMA, MORN3,
KIR3DX1, ZNF793, ZNF713, MCF2L2, GTF2IRD2, RNASEH2B, PPARA, CCDC122, ZNF774, SERAC1, ZNF557, SENP2, SCLY, STPG1, TRIM73, GPATCH2, MPV17L, ZNF26, CATSPERG, PPP5D1P, TRIM41, SPATA17, GSTO2, FUT2, EFR3B,
SH2D3A, FAM76A, MAS1, KCTD19, CYCSP35, TSLIG3C, FOXL2NB, RBM22P2, IZUMO2, PCBD2, TMEM266, SEC14L6, OR7D2, MEIOC, USP27X, ZNF665, WNT3, ASPA, LYPD5, ZNF527, ATP1A4, CCNB3P1, CYP27C1, TCEANC2, LRRC74B,
INO80C, XPNPEP3, ZNF556, TMEM213, OLA1P3, ZNF674, ADGRD2, F2RL3, RAD52, SPATA6L, RNFT2, KIF6, MARCKSL1P2, BTBD7P1, BCL10, FKBP9P1, H2BC26, RPSAP48, SAMD12, SLC25A45, ISY1-RAB43, SPATA4, SACK1F, CFAP92, CFAP69,
GALR1, ZNF716, U2AF1L4, PLA2G4D, SH2D6, GANAB, WTIP, GSTT4, RILPL1, DMAC2L, ACOT11, ADRB1, ZNF506, CNKSR3, ZNF850, TMEM105, PRR19, HYKK, RAB12, U2AF2, HTATSF1P1, SZRD1, ZC2HC1C, ZNF554, SLC14A2,
EPPIN, SHISA9, ZNF99, ATXN7L3, HINFP, PXMP4, BCAS4, NCMAP, MRPS17P1, LIPH, ZNF284, NEK5, ACBD7, ACOXL, ASB18, PCDHGA8, EFCAB12, PDE4C, NMNAT1, TSPAN10, TTC7B, RIPPLY3, FAM124A, SLITRK5, ZYG11A,
DMC1, CYP4F8, ACKR2, C5AR2, KCNMB1, RDH13, CA5B, USHBP1, SLC25A16, GLB1L3, IDO2, PLEKHA3, TMC2, AMD1P4, TAF8, OPRD1, CRPPA, GEMIN6, ABHD1, UPF1, MOGS, SLC36A2, HTN1, LHFPL5, GTF2IP7,
SLC36A3, PCDHA4, CEP43, NXNL2, RHBG, MDS2, PIAS2, LINC02210, SLC9A4, STMND1, CCDC38, NOS1, USP5, PTGR2, TMEM68, LRRC57, GNB1, NOP9, ZNF829, CCDC125, ZNF382, PDCD6IPP2, PLA2G4C, TOGARAM2, CATSPERB,
ZDHHC15, MGAT4C, RAB35, RPLP0P2, CD47, CSF2RA, LYPD4, SLC26A8, SLC35E3, EIF4H, LPIN3, RPS6KA5, FAM110D, SCAND2P, CABP4, CCR4, GGT6, PCDHGA6, PLPP2, SPIRE2, NAALADL2, SEC61A1, TMPRSS11BNL, BAG6, KLC3,
KCNG4, CEACAM22P, FER1L5, PPM1N, WBP2NL, ASB3, GABPB2, FAM228B, CA6, HSP90AB7P, P2RX5-TAX1BP3, MYO15A, PBX2, PSPN, FAM227A, DNAL1, SDF4, ZNF785, SLC35A3, NFE2L1, BLTP2, ZNF19, ACTG1P9, ZNF431, PPP1R9B
